GO term: positive regulation of toll-like receptor 2 signaling pathway
Species: Homo sapiens
Database: Gene Ontology annotations
Description: Any process that activates or increases the frequency, rate, or extent of toll-like receptor 2 signaling pathway.
Identifier: GO:0034137
Synonyms: positive regulation of TLR2 signaling pathway; positive regulation of toll-like receptor 2 signalling pathway
Parent terms: is a regulation of toll-like receptor 2 signaling pathway; is a positive regulation of pattern recognition receptor signaling pathway
Regulates: positively regulates toll-like receptor 2 signaling pathway
Aspect: biological process
Evidence codes: IDA direct assay; IEA electronic annotation; IGI genetic interaction; IMP mutant phenotype

Genes annotated directly (7):
- CYBA (cytochrome b-245 alpha chain): involved in, IDA PMID:22423966
- F2RL1 (F2R like trypsin receptor 1): involved in, IMP PMID:19865078
- HMGB1 (high mobility group box 1): involved in, IEA
- MFHAS1 (multifunctional ROCO family signaling regulator 1): involved in, IMP PMID:26599367; IMP PMID:28471450; IEA
- PJA2 (praja ring finger ubiquitin ligase 2): involved in, IMP PMID:28471450
- TIRAP (TIR domain containing adaptor protein): involved in, IMP PMID:19509286
- TLR1 (toll like receptor 1): involved in, IGI with ComplexPortal:CPX-1134, TLR2 (occurs in embryonic cell (metazoa); occurs in kidney cell; positively regulates interleukin-8 production; part of cellular response to amyloid-beta) PMID:22198949

Complexes and other annotated entities (1):
- Amyloid-beta protein 42 oligomeric complex: involved in, IDA (occurs in microglial cell; part of microglial cell activation; has input TLR2) PMID:28912710
